Organism: Homo sapiens
Source: Harmonizome dataset Kinase Library Tyrosine Kinome Atlas
Set type: kinase
Association: substrate-kinase associations from high-thorughput and low-thoroughput phosphoproteomics data
Measurement: protein expression by mass spectrometry

Genes (100):
PGRMC2, RNF2, PELP1, EPC2, HTATSF1, MLEC, MAGED2, SF3A3, CAPN1, OSTF1, ATP8B1, NIBAN2, POLR1A, SH3GL1, CLIC5, SLC41A2, PRRG1, LCP2, SLC4A1AP, IPO8, DPF2, YEATS2, USP25, TRIP4, SEC23B,
ZSCAN25, CEP43, OTUD5, RBM6, MYO7B, CCDC124, NOA1, PI4K2A, C1orf52, PDCD5, FAM107B, PRKACB, ZNF121, IVL, CD300LB, KCTD12, PHF14, DYNC1LI2, THEMIS2, RCN2, GYG1, CDC42EP4, STRIP1, NAPG, ARID4B,
PSMD1, GPATCH11, LETM1, GOLM1, GOLIM4, CHN1, CEP162, ADD2, PRAM1, RAB1B, CNOT2, SLC4A1, CMTM6, SLC4A2, PHLDB1, SPTLC2, RAB1A, CLPX, NOL8, ZNF367, RIOK2, RIC8A, PWP1, GIMAP1, GIMAP1-GIMAP5,
SLC12A5, CSNK1A1L, CSNK1A1, KCNJ4, ABCC2, ZRANB2, YIPF5, GBF1, LNPEP, AMPD2, NDUFB7, KRAS, SH3BP2, ZC3H8, SHD, DYNC1LI1, NIBAN1, SUGP1, PRNP, PRIM2, MFAP1, ISLR2, CWF19L2, TRERF1, KIF1C

Set: PDHK1
